Organism: Homo sapiens
Source: Probes & Drugs

Targets (100):
- AURKA (aurora kinase A): biochemical pActivity 6.2
- PMP22 (peripheral myelin protein 22): biochemical pActivity 4.02
- CCNB1 (cyclin B1): biochemical pActivity 7.66
- STK17A (serine/threonine kinase 17a): biochemical pActivity 7.1
- CDK2 (cyclin dependent kinase 2): inhibitor; biochemical pActivity 7.59; cellular pActivity 7.66; drug target
- STK3 (serine/threonine kinase 3): biochemical pActivity 7.5
- MINK1 (misshapen like kinase 1): biochemical pActivity 6.0
- SLK (STE20 like kinase): biochemical pActivity 6.2
- MNAT1 (MNAT1 component of CDK activating kinase): cellular pActivity 6.04
- NPSR1 (neuropeptide S receptor 1): biochemical pActivity 4.9
- NTRK2 (neurotrophic receptor tyrosine kinase 2): biochemical pActivity 6.9
- FTL (ferritin light chain): biochemical pActivity 4.45
- MAPK1 (mitogen-activated protein kinase 1): biochemical pActivity 5.5
- IRAK4 (interleukin 1 receptor associated kinase 4): biochemical pActivity 5.7
- NFO: biochemical pActivity 5.0
- PDLIM7 (PDZ and LIM domain 7): cellular pActivity 4.64
- NTRK1 (neurotrophic receptor tyrosine kinase 1): biochemical pActivity 6.9
- MAP4K2 (mitogen-activated protein kinase kinase kinase kinase 2): biochemical pActivity 6.4
- BLK (BLK proto-oncogene, Src family tyrosine kinase): biochemical pActivity 5.9
- BRSK1 (BR serine/threonine kinase 1): biochemical pActivity 6.2
- CHEK2 (checkpoint kinase 2): biochemical pActivity 6.1
- CCNT1 (cyclin T1): cellular pActivity 5.82
- FLT3 (fms related receptor tyrosine kinase 3): biochemical pActivity 7.1
- PLK4 (polo like kinase 4): biochemical pActivity 6.0
- ROCK1 (Rho associated coiled-coil containing protein kinase 1): biochemical pActivity 5.2
- TYK2 (tyrosine kinase 2): biochemical pActivity 5.7
- RPS6KA3 (ribosomal protein S6 kinase A3): biochemical pActivity 5.9
- AXL (AXL receptor tyrosine kinase): biochemical pActivity 6.2
- MKNK2 (MAPK interacting serine/threonine kinase 2): biochemical pActivity 5.2
- MTOR (mechanistic target of rapamycin kinase): cellular pActivity 4.98
- HIPK4 (homeodomain interacting protein kinase 4): biochemical pActivity 5.2
- IMPA1 (inositol monophosphatase 1): biochemical pActivity 4.9
- GSK3A (glycogen synthase kinase 3 alpha): biochemical pActivity 7.0
- RET (ret proto-oncogene): biochemical pActivity 6.7; cellular pActivity 5.8
- CAWG_05553: cellular pActivity 5.9
- CDK7 (cyclin dependent kinase 7): inhibitor; biochemical pActivity 6.04
- TLK2 (tousled like kinase 2): biochemical pActivity 6.55
- GMNN (geminin DNA replication inhibitor): biochemical pActivity 5.15
- CCNB2 (cyclin B2): biochemical pActivity 7.66
- RORC (RAR related orphan receptor C): biochemical pActivity 5.28
- ROCK2 (Rho associated coiled-coil containing protein kinase 2): biochemical pActivity 5.7
- NFKB1 (nuclear factor kappa B subunit 1): biochemical pActivity 4.95
- FLT1 (fms related receptor tyrosine kinase 1): biochemical pActivity 6.5
- LMNA (lamin A/C): biochemical pActivity 4.75
- JAK3 (Janus kinase 3): biochemical pActivity 6.3
- FGFR1 (fibroblast growth factor receptor 1): biochemical pActivity 5.9
- ROS1 (ROS proto-oncogene 1, receptor tyrosine kinase): biochemical pActivity 6.4
- POLB (DNA polymerase beta): biochemical pActivity 4.05
- RPS6KB1 (ribosomal protein S6 kinase B1): biochemical pActivity 5.3
- MAP4K4 (mitogen-activated protein kinase kinase kinase kinase 4): biochemical pActivity 7.3
- NPC1 (NPC intracellular cholesterol transporter 1): biochemical pActivity 5.9
- MAPT (microtubule associated protein tau): biochemical pActivity 4.85
- HIPK2 (homeodomain interacting protein kinase 2): biochemical pActivity 6.0
- CSNK1D (casein kinase 1 delta): biochemical pActivity 5.5
- CYP3A4 (cytochrome P450 family 3 subfamily A member 4): biochemical pActivity 6.1
- FRK (fyn related Src family tyrosine kinase): biochemical pActivity 7.6
- CCNE1 (cyclin E1): cellular pActivity 7.58
- CCNH (cyclin H): cellular pActivity 6.04
- LCK (LCK proto-oncogene, Src family tyrosine kinase): biochemical pActivity 5.8
- MAP4K5 (mitogen-activated protein kinase kinase kinase kinase 5): biochemical pActivity 6.8
- JAK2 (Janus kinase 2): biochemical pActivity 6.3
- PRKD2 (protein kinase D2): biochemical pActivity 6.0
- CCND1 (cyclin D1): cellular pActivity 5.77
- FLT4 (fms related receptor tyrosine kinase 4): biochemical pActivity 6.4
- CLK2 (CDC like kinase 2): biochemical pActivity 6.2
- CDK1 (cyclin dependent kinase 1): binding agent, inhibitor; biochemical pActivity 7.08; cellular pActivity 7.4
- MELK (maternal embryonic leucine zipper kinase): biochemical pActivity 6.4
- CAMK2G (calcium/calmodulin dependent protein kinase II gamma): biochemical pActivity 5.7
- CDK5R1 (cyclin dependent kinase 5 regulatory subunit 1): cellular pActivity 7.66
- IRAK1 (interleukin 1 receptor associated kinase 1): biochemical pActivity 5.8
- PKN2 (protein kinase N2): biochemical pActivity 6.1
- CDK5 (cyclin dependent kinase 5): inhibitor; biochemical pActivity 7.66
- TAOK1 (TAO kinase 1): biochemical pActivity 5.7
- CCNB3 (cyclin B3): biochemical pActivity 7.66
- CHEK1 (checkpoint kinase 1): biochemical pActivity 5.6
- CCNA2 (cyclin A2): biochemical pActivity 7.57
- FGFR3 (fibroblast growth factor receptor 3): biochemical pActivity 6.5
- PDGFRB (platelet derived growth factor receptor beta): biochemical pActivity 4.75
- PHKG2 (phosphorylase kinase catalytic subunit gamma 2): biochemical pActivity 6.1
- PIM3 (Pim-3 proto-oncogene, serine/threonine kinase): biochemical pActivity 5.3
- AMPC: biochemical pActivity 4.4
- MAPK9 (mitogen-activated protein kinase 9): biochemical pActivity 5.8
- CAMK2D (calcium/calmodulin dependent protein kinase II delta): biochemical pActivity 5.8
- PIM1 (Pim-1 proto-oncogene, serine/threonine kinase): biochemical pActivity 5.4
- KDR (kinase insert domain receptor): biochemical pActivity 6.44
- CDK9 (cyclin dependent kinase 9): inhibitor; biochemical pActivity 5.82
- CDK4 (cyclin dependent kinase 4): inhibitor; biochemical pActivity 6.24; cellular pActivity 6.7
- PRKAA1 (protein kinase AMP-activated catalytic subunit alpha 1): biochemical pActivity 6.9
- GSK3B (glycogen synthase kinase 3 beta): biochemical pActivity 6.8
- MARK2 (microtubule affinity regulating kinase 2): biochemical pActivity 6.3
- CHRM1 (cholinergic receptor muscarinic 1): biochemical pActivity 5.5
- SGK2 (serum/glucocorticoid regulated kinase 2): biochemical pActivity 6.0
- DYRK1A (dual specificity tyrosine phosphorylation regulated kinase 1A): biochemical pActivity 6.0
- THPO (thrombopoietin): biochemical pActivity 5.0
- SRC (SRC proto-oncogene, non-receptor tyrosine kinase): biochemical pActivity 4.96
- CLK4 (CDC like kinase 4): biochemical pActivity 6.6
- PDPK1 (3-phosphoinositide dependent protein kinase 1): biochemical pActivity 5.9
- EIF2AK2 (eukaryotic translation initiation factor 2 alpha kinase 2): biochemical pActivity 5.3
- MARK3 (microtubule affinity regulating kinase 3): biochemical pActivity 6.2
- AURKB (aurora kinase B): biochemical pActivity 6.6

Compound: SU9516
